wortmannin
Homo sapiens, DSigDB

Evidence: ChEMBL activity

Targets (7):
- EHMT2 (euchromatic histone lysine methyltransferase 2): Potency 5011.9 nM
- MAPT (microtubule associated protein tau): Potency 25118.9 nM; Potency 14125.4 nM
- NFE2L2 (NFE2 like bZIP transcription factor 2): Potency 3662.6 nM
- PLK2 (polo like kinase 2)
- PLK3 (polo like kinase 3)
- RECQL (RecQ like helicase): Potency 35481.3 nM
- THRB (thyroid hormone receptor beta): Potency 44668.4 nM; Potency 35481.3 nM
